muscle cell apoptotic process (GO:0010657)
Homo sapiens, miEAA, GO Annotations indirect mature

microRNAs (20):
hsa-miR-103a-3p, hsa-miR-107, hsa-miR-1179, hsa-miR-1225-3p, hsa-miR-15a-5p, hsa-miR-15b-5p, hsa-miR-16-5p, hsa-miR-187-5p, hsa-miR-195-5p, hsa-miR-335-5p, hsa-miR-361-3p, hsa-miR-424-5p, hsa-miR-4310, hsa-miR-4530, hsa-miR-497-5p, hsa-miR-624-3p, hsa-miR-6816-3p, hsa-miR-6838-5p, hsa-miR-6850-3p, hsa-miR-7157-5p
